Transcription factor: RFX3 (regulatory factor X3)
Species: Homo sapiens
Database: ChEA3 tissue library, heart
Content: genes co-expressed with the factor in samples of this tissue

Co-expressed genes (300):
MIS18BP1, LRP6, MIB1, N4BP2, ZNF678, SMARCAD1, FZD3, ZNF681, ETNK1, CCDC14, CEP162, REST, PDS5B, TIA1, SKIL, SMAD2, ARID2, ICE2, ZNF107, ZNF737, MAGI3, SUV39H2, ZMYM1, HNRNPR, SF3B1,
GXYLT1, U2SURP, BRWD3, ZNF138, LIFR, XRCC2, ZFP62, PRR14L, ZGRF1, RBM26, PANK3, ZBTB34, TOPBP1, ZNF451, FAT3, SMAD5, RANBP2, PRKDC, RTKN2, ZRANB3, ESCO2, FUBP1, FAM169A, ZNF43, CCDC138,
TOP2A, ZNF207, MTF2, SPICE1, XRCC5, ZNF660, RP11-255H23.2, WDR35, TPR, DNA2, CPSF6, BRIP1, DICER1, AASDH, CCNT2, KIF15, APAF1, NUDT21, POU2F1, DYNC2H1, PURG, UGT8, HAUS6, SLX4IP, CD2AP,
MBTD1, ZSCAN12, RBM27, IREB2, QSER1, ZNF286A, WNK3, ASPM, KIAA1586, RAD54B, ZBTB10, HELLS, RP11-382A20.3, ARL5B, FANCB, NUP155, GEN1, ZBTB33, RALGPS2, THOC1, NDC1, CNTRL, ZNF254, CENPK, ZNF644,
MSH6, RNF138, CENPC, ITGB3BP, MAPK8, TMPO, NIPBL, ZNF850, MATR3, TNKS, ADGRV1, ZNF124, CHRNA7, FLVCR1, TCF12, PYGO1, KIF20B, SELENOI, ANGEL2, ZNF792, STRBP, GPATCH2, CENPE, MTMR7, DMTF1,
INTS2, GMPS, ADAT2, ZNF518B, ZNF521, RSBN1, ZNF551, ZNF443, CEP290, TP53BP1, SP4, WAPL, ZNF606, GSTCD, PHIP, CKAP5, PRPF40A, TPP2, CDKAL1, DENND11, TAF1B, ZMYM4, NUCKS1, KIAA1958, NUP205,
H1-3, ZNF84, MSH2, NSD3, SLC5A3, MEX3C, TCF20, PIK3C3, PALS2, ZDBF2, DDX52, UBXN7, ESCO1, MPHOSPH9, FNBP1L, KIF14, AKAP5, PTBP2, TUT4, HACE1, SETD2, DCC, OTUD3, CIP2A, BLOC1S5,
TRIM33, XPO1, HNRNPH1, CTD-2561J22.2, FIGNL1, RAPGEF6, JMJD1C, GPBP1, EIF4B, BTBD7, ZNF280C, USP1, ZNF85, BAG4, DDX17, PARD6B, TAS2R3, ZNF195, SEPTIN14, ICE1, ALG6, NUP160, PPAT, RPGRIP1L, CDC7,
ADAM22, ZNF616, ZNF730, TET1, POLA1, ERCC6L2, FIRRM, UTP20, ZNF214, PTBP3, RP5-862P8.2, BDP1, MCM8, ROBO2, SRBD1, ZNF836, ADGRL2, C5, SPATA7, CEP57, VAV3, AHCTF1, RBM12, PMS1, ATAD2B,
SMC3, NUP50, ATF7IP, RP11-313J2.1, TOP2B, NRIP1, KLHL23, MAN1A2, ZNF594, ZNF627, LIN54, FANCI, VPS54, UTRN, DDHD1, MSL2, CENPF, TMED8, TTC3, COL25A1, MMS22L, DEK, AC006042.8, ZBTB24, RLF,
ZNF334, SLC60A2, CNTLN, ARHGAP11A, GPALPP1, POFUT3, CLCN5, ZNF121, ZNF519, SFPQ, ZNF33B, ZIK1, ZNF92, VMA21, DNAH6, TFAM, ETAA1, FAM111B, AGO1, CCNJ, ZNF426, MYO6, TBC1D32, CCDC169, ZNF614,
SMC6, BNIP3P17, ZNF480, SACK1B, ANAPC1, PLK4, RAD51B, E2F5, BCLAF1, FAM135A, ITPRIPL1, PRPF39, TCERG1, ACVR2B, KIF18A, SOX11, LIN7C, ZNF780A, ZNF430, ZFP14, MYEF2, USP51, RBL1, NCAPG, RUFY3
